# PD224395

Organism: Homo sapiens
Source: Probes & Drugs

Targets (6):
- BTK (Bruton tyrosine kinase): covalent
- JAK3 (Janus kinase 3): covalent
- MAP2K4 (mitogen-activated protein kinase kinase 4): covalent
- MAPK1 (mitogen-activated protein kinase 1): covalent
- MELK (maternal embryonic leucine zipper kinase): covalent
- RPS6KA3 (ribosomal protein S6 kinase A3): covalent
